GO term: negative regulation of TOR signaling
Species: Canis lupus familiaris
Database: Gene Ontology annotations
Description: Any process that stops, prevents, or reduces the frequency, rate or extent of TOR signaling.
Identifier: GO:0032007
Synonyms: down regulation of TOR signaling pathway; down-regulation of TOR signaling pathway; downregulation of TOR signaling pathway; negative regulation of target of rapamycin signaling pathway; negative regulation of target of rapamycin signalling pathway; negative regulation of TOR signaling pathway
Parent terms: is a regulation of TOR signaling; is a negative regulation of intracellular signal transduction
Regulates: negatively regulates TOR signaling
Child terms with annotated genes: negative regulation of TORC2 signaling (2); negative regulation of TORC1 signaling (34)
Aspect: biological process
Evidence codes: IBA biological aspect of ancestor; IEA electronic annotation

Genes annotated directly (1):
- PREX1 (phosphatidylinositol-3,4,5-trisphosphate dependent Rac exchange factor 1): involved in, IBA

Genes annotated directly: involved in, IEA (11):
UBR1, NPRL3, PRKAA2, AKT1S1, TMEM127, TSC2, PRKAA1, ENDOG, MAPKAPK5, DDIT4, DEPTOR

Genes annotated directly: involved in, IBA; IEA (7):
- TSC1 (TSC complex subunit 1)
- SH3BP4 (SH3 domain binding protein 4)
- TBC1D7 (TBC1 domain family member 7)
- GSK3A (glycogen synthase kinase 3 alpha)
- TNFAIP8L1 (TNF alpha induced protein 8 like 1)
- MINAR1 (membrane integral NOTCH2 associated receptor 1)
- GSK3B (glycogen synthase kinase 3 beta)

Further genes annotated to more specific terms (29):
SESN3, CASTOR1, YWHAG, KPTN, STK11, RPS6KB1, SAR1A, LOC119877539, SZT2, SESN1, VHL, NPRL2, PELI1, UBE2D1, KICS2, SESN2, SAR1B, NLK, ITFG2, OTUD7B, PSENEN, CASTOR2, NPC1, ATM, DEPDC5,
PRKACA, SAMTOR, UBE3A, GABARAP
